# annular pancreas

Organism: Rattus norvegicus
Source: Alliance of Genome Resources disease annotations
Evidence codes: IEA electronic annotation

A pancreas disease characterized by autosomal dominant inheritance of the annular pancreas (head of the pancreas forming a ring around the second portion of the duodenum) and duodenal stenosis.

Associated genes (2):
- Gdf1 (growth differentiation factor 1): implicated via orthology, IEA based on Gdf1 (Mmu)
- Ihh (Indian hedgehog signaling molecule): implicated via orthology, IEA based on Ihh (Mmu)

Identifier: DOID:0060850
Parent terms: is a pancreas disease
